neuron projection arborization
Drosophila melanogaster, Gene Ontology annotations

The process in which the anatomical structures of a neuron projection are generated and organized into branches. A neuron projection is any process extending from a neural cell, such as axons or dendrites.

Identifier: GO:0140058
Synonyms: neurite arborization; neurite branching; neuron projection branching
Parent terms: is a neuron projection morphogenesis
Child terms with annotated genes: dendrite arborization (2)
Aspect: biological process
Evidence codes: IDA direct assay; IMP mutant phenotype

Genes annotated directly (3):
- CG17739 (uncharacterized protein): involved in, IMP PMID:41604263
- LpR1 (Lipophorin receptor 1): involved in, IDA PMID:41604263
- LpR2 (Lipophorin receptor 2): involved in, IDA PMID:41604263

Further genes annotated to more specific terms (2):
- ct (cut)
- bdwf (bedwarfed)
